GO term: photoreceptor cell development
Species: Bos taurus
Database: Gene Ontology annotations
Description: Development of a photoreceptor, a cell that responds to incident electromagnetic radiation, particularly visible light.
Identifier: GO:0042461
Synonyms: photoreceptor morphogenesis
Parent terms: is a neuron development; part of photoreceptor cell differentiation
Child terms with annotated genes: photoreceptor cell morphogenesis (3); photoreceptor cell outer segment organization (4); eye photoreceptor cell development (8)
Aspect: biological process
Evidence codes: IEA electronic annotation; ISS sequence or structural similarity

Genes annotated directly (2):
- ARL3 (ADP ribosylation factor like GTPase 3): involved in, ISS
- RP1 (RP1 axonemal microtubule associated): involved in, IEA; ISS

Further genes annotated to more specific terms (12):
- TH (tyrosine hydroxylase)
- CDHR1 (cadherin related family member 1)
- RP1L1 (RP1 like 1)
- TMEM216 (transmembrane protein 216)
- CFAP418 (cilia and flagella associated protein 418)
- CRB2 (crumbs cell polarity complex component 2)
- PCARE (photoreceptor cilium actin regulator)
- DZANK1 (double zinc ribbon and ankyrin repeat domains 1)
- SAMD7 (sterile alpha motif domain containing 7)
- NRL (neural retina leucine zipper)
- RORB (RAR related orphan receptor B)
- THY1 (Thy-1 cell surface antigen)
